Rheaume et al.Nat Commun.1, Retina
Mus musculus, CellMarker 2.0

Cell Ontology: CL:0000740
Papers: Single cell transcriptome profiling of retinal ganglion cells identifies cellular subtypes. Nature communications 2018 (PMID 30018341)
Tissue: Retina
Condition: normal

Marker genes (2):
- Bco2 (beta-carotene oxygenase 2): single-cell sequencing (PMID 30018341)
- Mmp2 (matrix metallopeptidase 2): single-cell sequencing (PMID 30018341)
